Organism: Homo sapiens
Source: LncTarD

Positively regulated targets (6):
- WNT4 (Wnt family member 4): Osteoporosis, interact with protein, cell differentiation(-); PMID 30661131
- COL1A1 (collagen type I alpha 1 chain): Osteoporosis, interact with protein, cell differentiation(-); PMID 30661131
- TNFRSF11B (TNF receptor superfamily member 11b): Osteoporosis, interact with protein, cell differentiation(-); PMID 30661131
- RUNX2 (RUNX family transcription factor 2): Osteoporosis, interact with protein, cell differentiation(-); PMID 30661131
- TNFSF11 (TNF superfamily member 11): Osteoporosis, interact with protein, cell differentiation(-); PMID 30661131
- SP7 (Sp7 transcription factor): Osteoporosis, interact with protein, cell differentiation(-); PMID 30661131

Regulator (lncRNA or gene): ZBTB40-IT1 (ZBTB40 intronic transcript 1)
